multiple symmetric lipomatosis
Homo sapiens, Alliance of Genome Resources disease annotations

A condition characterized by the growth of unencapsulated masses of ADIPOSE TISSUE symmetrically deposited around the neck, shoulders, or other sites around the body.

Identifier: DOID:14116
Synonyms: benign symmetrical lipomatosis; cephalothoracic lipodystrophies; cephalothoracic lipodystrophy; cervical symmetrical lipomatosis; familial benign cervical lipomatosis; Launois-Bensaude's lipomatosis
Parent terms: is a lipomatosis
Evidence codes: IAGP association of genotype and phenotype

Associated genes (1):
- MFN2 (mitofusin 2): implicated, IAGP
